Gene list: PE(18:3(9Z,12Z,15Z)/22:2(13Z,16Z))
Species: Homo sapiens
Database: Harmonizome dataset HMDB Metabolites of Enzymes
Link: http://www.hmdb.ca/metabolites/HMDB09173
Set type: metabolite
Association: protein-metabolite associations by manual literature curation
Measurement: association by literature curation

Genes (42):
- PLTP (phospholipid transfer protein)
- ATP11A (ATPase phospholipid transporting 11A)
- CEPT1 (choline/ethanolamine phosphotransferase 1)
- ATP8A2 (ATPase phospholipid transporting 8A2)
- PEBP1 (phosphatidylethanolamine binding protein 1)
- ATP9A (ATPase phospholipid transporting 9A)
- PLA2G2F (phospholipase A2 group IIF)
- ATP11B (ATPase phospholipid transporting 11B (putative))
- ABHD4 (abhydrolase domain containing 4, N-acyl phospholipase B)
- PLSCR5 (phospholipid scramblase family member 5)
- PLSCR2 (phospholipid scramblase 2)
- PLD3 (phospholipase D family member 3)
- ATP8B1 (ATPase phospholipid transporting 8B1)
- PLA2G10 (phospholipase A2 group X)
- PLA2G12B (phospholipase A2 group XIIB)
- ATP8B2 (ATPase phospholipid transporting 8B2)
- PLA2G1B (phospholipase A2 group IB)
- ATP10D (ATPase phospholipid transporting 10D (putative))
- SELENOI (selenoprotein I)
- PLA2G3 (phospholipase A2 group III)
- ATP8B4 (ATPase phospholipid transporting 8B4 (putative))
- ATP10B (ATPase phospholipid transporting 10B (putative))
- ATP8B3 (ATPase phospholipid transporting 8B3)
- PLD1 (phospholipase D1)
- PLSCR3 (phospholipid scramblase 3)
- ATP10A (ATPase phospholipid transporting 10A (putative))
- PLA2G4A (phospholipase A2 group IVA)
- PLSCR4 (phospholipid scramblase 4)
- PLSCR1 (phospholipid scramblase 1)
- PEBP4 (phosphatidylethanolamine binding protein 4)
- PLD2 (phospholipase D2)
- PLA2G5 (phospholipase A2 group V)
- PISD (phosphatidylserine decarboxylase)
- PLA2G2E (phospholipase A2 group IIE)
- PEMT (phosphatidylethanolamine N-methyltransferase)
- NAPEPLD (N-acyl phosphatidylethanolamine phospholipase D)
- PLA2G6 (phospholipase A2 group VI)
- PLD4 (phospholipase D family member 4)
- ATP8A1 (ATPase phospholipid transporting 8A1)
- PLA2G2D (phospholipase A2 group IID)
- PLA2G4B (phospholipase A2 group IVB)
- ATP11C (ATPase phospholipid transporting 11C (ATP11C blood group))
